Organism: Schizosaccharomyces pombe
Source: Gene Ontology annotations
Aspect: biological process
Evidence codes: EXP inferred from experiment; IBA biological aspect of ancestor

Genes annotated directly (2):
- rpt4 (proteasome regulatory subunit Rpt4): involved in, IBA
- sub1 (transcription coactivator PC4): involved in, EXP PMID:18459978; IBA

GO term: positive regulation of RNA polymerase II transcription preinitiation complex assembly
Any process that activates or increases the frequency, rate or extent of RNA polymerase II transcriptional preinitiation complex assembly.
Identifier: GO:0045899
Synonyms: positive regulation of RNA polymerase II transcriptional pre-initiation complex assembly; positive regulation of RNA polymerase II transcriptional pre-initiation complex biosynthesis; positive regulation of RNA polymerase II transcriptional preinitiation complex assembly; positive regulation of RNA polymerase II transcriptional preinitiation complex formation; up regulation of RNA polymerase II transcriptional preinitiation complex assembly; up-regulation of RNA polymerase II transcriptional preinitiation complex assembly
Parent terms: is a positive regulation of protein-containing complex assembly; is a regulation of RNA polymerase II transcription preinitiation complex assembly; is a positive regulation of transcription initiation by RNA polymerase II
Regulates: positively regulates RNA polymerase II preinitiation complex assembly
